# type II interferon-mediated signaling pathway

Organism: Xenopus laevis
Source: Gene Ontology annotations
Aspect: biological process
Evidence codes: IEA electronic annotation

The series of molecular signals initiated by interferon-gamma binding to its receptor on the surface of a target cell, and ending with the regulation of a downstream cellular process, e.g. transcription. Interferon gamma is the only member of the type II interferon found so far.

Genes annotated directly (3):
- stat1.L (signal transducer and activator of transcription 1 L homeolog): acts upstream of or within, IEA
- stat1.S (signal transducer and activator of transcription 1 S homeolog): acts upstream of or within, IEA
- stat4.L (signal transducer and activator of transcription 4 L homeolog): acts upstream of or within, IEA

Identifier: GO:0060333
Synonyms: gamma-interferon-mediated signaling pathway; immune interferon signaling pathway; interferon-gamma-mediated signaling pathway; interferon-gamma-mediated signalling pathway; type II IFN-mediated signaling pathway
Parent terms: is a interferon-mediated signaling pathway; part of cellular response to type II interferon
